Disease: primary ciliary dyskinesia 14
Species: Homo sapiens
Database: Alliance of Genome Resources disease annotations
Description: A primary ciliary dyskinesia that is characterized by autosomal recessive inheritance with inner dynein arm defect and axonemal disorganization, chronic upper and lower airway infections, and has material basis in homozygous or compound heterozygous mutation in the CCDC39 gene on chromosome 3q26.
Identifier: DOID:0110598
Synonyms: CILD14; primary ciliary dyskinesia 14, with or without situs inversus
Parent terms: is a primary ciliary dyskinesia
Evidence codes: IAGP association of genotype and phenotype; IEA electronic annotation

Associated genes (1):
- CCDC39 (coiled-coil domain 39 molecular ruler complex subunit): implicated, IAGP | implicated via orthology, IEA based on Ccdc39 (Mmu)
